Organism: Mus musculus
Source: Enrichr library Allen Brain Atlas
Set type: genes expressed above or below the brain average in a brain structure
Resource: http://www.brain-map.org/

Up-regulated or higher (301):
Aacs, Abi2, Abl1, Aco1, Actn4, Acvrl1, Acy1, Adad1, Adam10, Adam17, Adgrg7, Aldh1b1, Alkbh8, Amfr, Angel2, Ankra2, Ap3s1, Apom, Arhgap19, Arhgap23, Arhgap25, Arl1, Armc8, Atg16l1, Atoh8,
Azin1, B3galt2, B3gat2, B3gnt2, B4galt6, Batf2, Bcorl1, Bmp3, Bmp8a, Bpifb2, C10ORF90, C11ORF57, C15ORF59, C16ORF92, C1ORF185, C3ORF14, C6ORF203, Cab39, Cacng1, Cask, Cbr3, Ccdc86, Cckbr, Ccn2, Cd28,
Cd2bp2, Cd3e, Cdipt, Cep250, Cep55, Chac1, Chmp1a, Chmp1b, Chrnd, Clec7a, Clic5, Clk2, Clspn, Coch, Col19a1, Col4a1, Cox15, Crnkl1, Ctnna1, Cwc22, Cwh43, Cyld, Dab2ip, Dach1, Ddx27,
Dhx34, Dkk2, Dkk3, Dock3, Dppa5a, Drd1, Drd2, Dzip3, Ece1, Efna1, Ephb6, Epn2, Erap1, Fat3, Fbxl3, Flrt1, Fndc3a, Galnt14, Gas2l3, Gask1b, Gbp5, Gcm2, Gcnt2, Gfra2, Git1,
Gnal, Gnao1, Gnb4, Gng12, Gng2, Gpd2, Gpr155, Gprin3, Grip2, Gripap1, Grm3, Grpr, Gtf2h3, Gtf3c1, Gtsf1, Gxylt2, Hao2, Helb, Hoxb2, Hs3st2, Htr2a, Ier3, Ift46, Igdcc3, Igsf21,
Irgq, Itga5, Itga9, Itgad, Kcnj6, Kcnk2, Kctd10, Kctd11, KIAA1462, Mpp1, Kif23, Kiss1, Klk9, Kremen1, Krt80, Lamb3, Larp1, Lgals12, Lin28b, Lingo3, Lnx1, LOC100129361, Lpar2, Lpl, Lrfn2,
Lrrk2, Ltn1, Mbtd1, Meaf6, Med11, Mef2b, Megf8, Mertk, Mettl13, Mex3a, Mical3, Mindy4, Mnx1, Mocs2, Mpdu1, Mrpl37, Mrpl38, Mrps5, Mms19, Msln, Myl4, Myof, Nagk, Nanog, Nanos2,
Ndfip2, Ndst1, Ndufc2, Necab2, Neto2, Nfia, Nmur2, Npat, Npc2, Nudcd3, Opn1sw, Oprk1, OR1S1, Or56a3, OR7C1, Otos, P4ha1, Pabpn1l, Pard6b, Pcsk9, Pde7b, Pdgfa, Pdlim1, Pdrg1, Pgap1,
Pgbd1, Pir, Pof1b, Polr2k, Pou2f2, Ppan, Ppp1ca, Ppp1r35, Ppp1r9a, Ppp1r9b, Prph2, Prph, Prss12, Ptgs1, Ptpru, Pxmp2, Pycr2, Qtgal, Rab26, Ralbp1, Rarb, Rasd2, Rasgrp2, Rbsn, Rcan1, Rcn1, Rce1,
Rdh12, Rell1, Rnf130, Rnf168, Rps6ka5, Rspo2, Rufy4, Runx3, Rusc2, Rxfp1, Samd7, Satb2, Scyl1, Sdk1, Sdk2, Sema4f, Serinc2, Serinc4, Serpina7, Serpina9, Sfrp5, Sft2d1, Sh3gl3, Siglecg, Slc25a14,
Slc35f3, Slc49a4, Slc6a6, Slitrk5, Snip1, Snrnp27, Snrpb2, Sp110, Spire1, Sptlc3, Add1, Srebf2, Srr, St14, Stk26, Stub1, Syt12, Syt8, Tacr1, Tbc1d8, Tbrg1, Tgif2lx1, Thoc3, Thra, Tle4,
Tmem11, Tmem14a, Tnnc1, Traf1, Trim14, Trim26, Trim35, Trpc4ap, Tyrobp, Ubxn6, Utp25, Utp4, Vmp1, Vps53, Vps8, Wdr4, Xkr7, Xpr1, Ypel3, Ywhab, Zfp366, Zfp668, Zmat5, Zswim6

Down-regulated or lower (300):
Pou4f1, Styxl1, AIM1, Rarres2, Trim40, Tfap2e, Ubqlnl, Sytl3, SERHL2, C19ORF38, Pkd2l1, Topbp1, C16ORF62, Nr1h3, Cldn4, Samd4, Acacb, Il17rb, Plpp2, Crlf2, Tas2r146-ps1, Cdc7, Rbm27, Pcdhga6, Slc47a1,
Ttc38, Pafah1b3, Spdya, Lmx1b, Smad6, Fbxw10, Srms, Lmbr1l, Tnxb, Tmem62, Stx18, Epyc, Mogat1, Tmprss12, Pik3ap1, Chaf1a, C21ORF62, ZNF688, Ankrd22, Ano2, Zbtb7b, Nid1, Or13a1, Gpha2, Pappa,
Gsx2, Wdr31, C1ORF54, Cmtm8, Fancc, Lyrm1, Pcdhb1, Chrna3, Crygd, Spg7, Styxl2, Msx1, Csf2ra, Fchsd2, Ppm1n, Arl14, Trim56, Dpyd, Tmx1, Tie1, Lilrb4a, Gp6, Tmem14c, Slc25a34, Rps17,
Prps2, Dio1, Alpk3, Cdc42ep5, Erich6b, Spink8, Zbtb49, Cd46, Gpx2, Cabp4, Snx4, Tyk2, Cecr2, Il31ra, Tafa4, Arpc2, Zswim5, Lrp2bp, Prrx2, Rrh, Smpd2, Gucy2f, Zc3hav1, Ctrc, Fcf1,
Colec11, Il1r2, Eras, Rapgef6, Adcy7, Palmd, C3ORF30, Irs2, Hormad1, Gstcd, Acbd7, CYP2C18, Pank2, Notch2, Slc2a4, Chtf18, Cdhr2, C2ORF61, Actrt2, Mycbpap, Ttc4, Cd36, Tssk4, Izumo3, Slc13a3,
Tmem79, Tmem80, Dennd1b, Prnd, Sft2d2, Cdkl4, Letm2, Trim68, Tspan6, Dydc1, Stat3, Cckar, Col4a6, Tst, Gpr149, Galnt7, Thumpd1, Sass6, Ly96, TAS2R41, Epo, Prkag3, Tmprss11f, N4bp2, Kif6,
Orai1, Sgcg, Rhebl1, Agbl1, Mmp15, Lct, Cdc45, Ddx55, Klc4, Ppp4c, Mtm1, Nccrp1, Zcrb1, Sufu, Kcnb2, Srebf1, Syne2, OR7C2, Tmem87b, Pnpla3, Gjb5, Slc44a3, Tmem106c, Krt81, Arhgef26,
Tbc1d25, Clec4d, Tmem107, Ahcyl2, Mfng, Hdc, Npff, Actr5, Sectm1b, Arrdc1, Masp2, Ssbp1, Cgrrf1, Nxnl2, Mogat2, D2hgdh, Rhpn1, Clic6, C6ORF163, Hoxb6, Gmps, B3gnt5, Amacr, Chad, Taf9b,
Cdc50b, Agxt2, Ftcd, Odad1, Spint2, Slc38a4, Dcp1b, Kctd8, Plpp5, CXORF21, Caprin2, Parva, Ocstamp, Cyp2e1, Slc39a12, Tmigd1, Or4n5, Vwa5a, Or13j1, Tmem184b, Arfip1, Pgghg, Gpx7, LOC100132146, Htr6,
Zfp30, Smc5, Nfkbid, Ucp2, Mcc, Hao1, Asb9, Hyls1, Smoc1, Pym1, Gpc4, Arhgap6, Pah, Tex11, Mlana, Zxdc, C17ORF58, Creb3l1, Prodh2, Coxfa4l2, OR11A1, Dek, Fam89b, Nlrp3, Or51b6,
Hmga1, Lcp2, Fbp2, Rtkn2, Srsf11, Carmil3, Vpreb3, Zng1, Unc13c, Slc34a3, Mapkap1, ZNF558, Mrap2, Tjp3, Sfrp2, Il27ra, Ankrd29, Vamp1, Endog, Tinagl1, Taok2, Incenp, Mc3r, Kirrel2, APOBEC3B,
Dpm3, Aldh9a1, Cib3, Mmp7, Msrb3, Cyb5d1, Edn2, Cideb, Pcbd2, Ubxn2a, Vsig10, ZNF627, Tnfrsf13c, Slfnl1, Pigt, Adcyap1, Slc44a4, Fan1, Pla2g7, Leo1, Hmgcs2, Ccnd3, Grhl2, Cryba4, Cd247

Set: Gustatory areas, layer 6b
